Disease: pheochromocytoma/paraganglioma syndrome 7
Species: Rattus norvegicus
Database: Alliance of Genome Resources disease annotations
Description: A paraganglioma characterized by the development of neuroendocrine neoplasms, known as paragangliomas that has material_basis_in heterozygous mutation in the DLST gene on chromosome 14q24.
Identifier: DOID:0061222
Synonyms: DLST-RELATED CONDITION; Paragangliomas 7; PGL7; PPGL7
Parent terms: is a Hereditary Paraganglioma-Pheochromocytoma Syndromes
Evidence codes: IEA electronic annotation

Associated genes (1):
- Dlst (dihydrolipoamide S-succinyltransferase): implicated via orthology, IEA based on DLST (Hsa)
